GO term: regulation of motor neuron apoptotic process
Species: Sus scrofa
Database: Gene Ontology annotations
Description: Any process that modulates the frequency, rate or extent of motor neuron apoptotic process.
Identifier: GO:2000671
Synonyms: regulation of motoneuron apoptosis
Parent terms: is a regulation of neuron apoptotic process
Regulates: regulates motor neuron apoptotic process
Child terms with annotated genes: negative regulation of motor neuron apoptotic process (3)
Aspect: biological process
Evidence codes: ISS sequence or structural similarity

Genes annotated directly (1):
- KCNB1 (potassium voltage-gated channel subfamily B member 1): involved in, ISS

Further genes annotated to more specific terms (3):
CRLF1, VPS54, ZPR1
